Organism: Macaca mulatta
Source: Gene Ontology annotations
Aspect: molecular function
Evidence codes: IEA electronic annotation; ISS sequence or structural similarity

Genes annotated directly (4):
- VLDLR (very low density lipoprotein receptor): enables, IEA
- PCSK9 (proprotein convertase subtilisin/kexin type 9): enables, IEA; ISS
- PLTP (phospholipid transfer protein): enables, IEA
- TREM2 (triggering receptor expressed on myeloid cells 2): enables, IEA

GO term: very-low-density lipoprotein particle binding
Binding to a very-low-density lipoprotein particle, a triglyceride-rich lipoprotein particle that is typically composed of APOB100, APOE and APOCs and has a density of about 1.006 g/ml and a diameter of between 20-80 nm.
Identifier: GO:0034189
Synonyms: very-low-density lipoprotein binding; VLDL binding
Parent terms: is a protein binding; is a lipoprotein particle binding
